microRNA set: AC083843.1
Species: Homo sapiens
Database: miEAA, NPInter mature

microRNAs (8):
- hsa-miR-106a-3p
- hsa-miR-132-3p
- hsa-miR-212-5p
- hsa-miR-28-3p
- hsa-miR-3139
- hsa-miR-369-3p
- hsa-miR-374c-5p
- hsa-miR-655-3p
